microRNA set: recycling endosome to Golgi transport (GO:0071955)
Species: Homo sapiens
Database: miEAA, GO Annotations indirect mature

microRNAs (22):
hsa-miR-128-3p, hsa-miR-149-5p, hsa-miR-155-5p, hsa-miR-15a-5p, hsa-miR-15b-5p, hsa-miR-16-5p, hsa-miR-186-5p, hsa-miR-193b-3p, hsa-miR-195-5p, hsa-miR-24-3p, hsa-miR-3133, hsa-miR-320a-3p, hsa-miR-4252, hsa-miR-4268, hsa-miR-4284, hsa-miR-4422, hsa-miR-4448, hsa-miR-5197-3p, hsa-miR-6772-3p, hsa-miR-6835-3p, hsa-miR-892b, hsa-miR-9-3p
